Organism: Homo sapiens
Source: miEAA, MNDR precursor

microRNAs (545):
hsa-let-7a-1, hsa-let-7a-2, hsa-let-7a-3, hsa-let-7b, hsa-let-7c, hsa-let-7d, hsa-let-7e, hsa-let-7f-1, hsa-let-7f-2, hsa-let-7g, hsa-let-7i, hsa-mir-1-1, hsa-mir-1-2, hsa-mir-100, hsa-mir-101-1, hsa-mir-101-2, hsa-mir-103a-1, hsa-mir-103a-2, hsa-mir-103b-1, hsa-mir-103b-2, hsa-mir-105-1, hsa-mir-105-2, hsa-mir-106a, hsa-mir-106b, hsa-mir-107,
hsa-mir-10a, hsa-mir-1179, hsa-mir-1180, hsa-mir-1181, hsa-mir-1183, hsa-mir-1202, hsa-mir-1207, hsa-mir-122, hsa-mir-1224, hsa-mir-1227, hsa-mir-1228, hsa-mir-1229, hsa-mir-1231, hsa-mir-1233-1, hsa-mir-1233-2, hsa-mir-1234, hsa-mir-1236, hsa-mir-124-1, hsa-mir-124-2, hsa-mir-124-3, hsa-mir-1245a, hsa-mir-1245b, hsa-mir-1246, hsa-mir-1247, hsa-mir-1249,
hsa-mir-1256, hsa-mir-1258, hsa-mir-125a, hsa-mir-125b-1, hsa-mir-125b-2, hsa-mir-126, hsa-mir-1260a, hsa-mir-1266, hsa-mir-127, hsa-mir-1271, hsa-mir-1273c, hsa-mir-1275, hsa-mir-128-1, hsa-mir-128-2, hsa-mir-1285-1, hsa-mir-1285-2, hsa-mir-1286, hsa-mir-1287, hsa-mir-129-1, hsa-mir-129-2, hsa-mir-1290, hsa-mir-1293, hsa-mir-1296, hsa-mir-1297, hsa-mir-1299,
hsa-mir-1301, hsa-mir-1302-1, hsa-mir-1302-2, hsa-mir-1302-3, hsa-mir-1302-4, hsa-mir-1302-5, hsa-mir-1302-6, hsa-mir-1302-7, hsa-mir-1302-8, hsa-mir-1303, hsa-mir-1305, hsa-mir-130a, hsa-mir-130b, hsa-mir-132, hsa-mir-1322, hsa-mir-1323, hsa-mir-133a-1, hsa-mir-133a-2, hsa-mir-134, hsa-mir-135a-1, hsa-mir-135a-2, hsa-mir-135b, hsa-mir-136, hsa-mir-137, hsa-mir-138-1,
hsa-mir-138-2, hsa-mir-139, hsa-mir-140, hsa-mir-141, hsa-mir-142, hsa-mir-143, hsa-mir-144, hsa-mir-145, hsa-mir-1469, hsa-mir-146a, hsa-mir-146b, hsa-mir-1471, hsa-mir-147a, hsa-mir-147b, hsa-mir-148a, hsa-mir-148b, hsa-mir-149, hsa-mir-150, hsa-mir-151a, hsa-mir-151b, hsa-mir-152, hsa-mir-153-1, hsa-mir-153-2, hsa-mir-154, hsa-mir-155,
hsa-mir-15a, hsa-mir-15b, hsa-mir-16-1, hsa-mir-16-2, hsa-mir-17, hsa-mir-181a-1, hsa-mir-181a-2, hsa-mir-181b-1, hsa-mir-181b-2, hsa-mir-181c, hsa-mir-181d, hsa-mir-182, hsa-mir-1827, hsa-mir-183, hsa-mir-184, hsa-mir-185, hsa-mir-186, hsa-mir-187, hsa-mir-188, hsa-mir-18a, hsa-mir-18b, hsa-mir-1909, hsa-mir-190a, hsa-mir-190b, hsa-mir-191,
hsa-mir-1915, hsa-mir-192, hsa-mir-193a, hsa-mir-193b, hsa-mir-194-1, hsa-mir-194-2, hsa-mir-195, hsa-mir-196a-1, hsa-mir-196a-2, hsa-mir-196b, hsa-mir-197, hsa-mir-198, hsa-mir-199a-1, hsa-mir-199a-2, hsa-mir-199b, hsa-mir-19a, hsa-mir-19b-1, hsa-mir-19b-2, hsa-mir-200a, hsa-mir-200b, hsa-mir-200c, hsa-mir-202, hsa-mir-204, hsa-mir-205, hsa-mir-206,
hsa-mir-208a, hsa-mir-208b, hsa-mir-20a, hsa-mir-20b, hsa-mir-21, hsa-mir-210, hsa-mir-211, hsa-mir-2110, hsa-mir-212, hsa-mir-214, hsa-mir-215, hsa-mir-216a, hsa-mir-216b, hsa-mir-217, hsa-mir-218-1, hsa-mir-218-2, hsa-mir-22, hsa-mir-221, hsa-mir-222, hsa-mir-223, hsa-mir-224, hsa-mir-2355, hsa-mir-23a, hsa-mir-23b, hsa-mir-24-1,
hsa-mir-24-2, hsa-mir-25, hsa-mir-26a-1, hsa-mir-26a-2, hsa-mir-26b, hsa-mir-27a, hsa-mir-27b, hsa-mir-28, hsa-mir-2861, hsa-mir-296, hsa-mir-297, hsa-mir-298, hsa-mir-299, hsa-mir-29a, hsa-mir-29b-1, hsa-mir-29b-2, hsa-mir-29c, hsa-mir-300, hsa-mir-301a, hsa-mir-301b, hsa-mir-302a, hsa-mir-302b, hsa-mir-302c, hsa-mir-302d, hsa-mir-302e,
hsa-mir-302f, hsa-mir-30a, hsa-mir-30b, hsa-mir-30c-1, hsa-mir-30c-2, hsa-mir-30d, hsa-mir-30e, hsa-mir-31, hsa-mir-3130-1, hsa-mir-3130-2, hsa-mir-3148, hsa-mir-3151, hsa-mir-3163, hsa-mir-3179-1, hsa-mir-3179-2, hsa-mir-3179-3, hsa-mir-3186, hsa-mir-3196, hsa-mir-32, hsa-mir-320a, hsa-mir-320b-1, hsa-mir-320b-2, hsa-mir-320c-1, hsa-mir-320c-2, hsa-mir-320d-1,
hsa-mir-320d-2, hsa-mir-320e, hsa-mir-323a, hsa-mir-323b, hsa-mir-324, hsa-mir-325, hsa-mir-326, hsa-mir-328, hsa-mir-329-1, hsa-mir-329-2, hsa-mir-330, hsa-mir-331, hsa-mir-335, hsa-mir-337, hsa-mir-338, hsa-mir-339, hsa-mir-33a, hsa-mir-33b, hsa-mir-340, hsa-mir-342, hsa-mir-345, hsa-mir-346, hsa-mir-34a, hsa-mir-34b, hsa-mir-34c,
hsa-mir-361, hsa-mir-362, hsa-mir-363, hsa-mir-365a, hsa-mir-365b, hsa-mir-367, hsa-mir-369, hsa-mir-370, hsa-mir-371a, hsa-mir-372, hsa-mir-373, hsa-mir-374a, hsa-mir-374b, hsa-mir-375, hsa-mir-376a-1, hsa-mir-376a-2, hsa-mir-376b, hsa-mir-376c, hsa-mir-377, hsa-mir-378a, hsa-mir-378b, hsa-mir-378c, hsa-mir-378d-1, hsa-mir-378d-2, hsa-mir-378e,
hsa-mir-378f, hsa-mir-378g, hsa-mir-378h, hsa-mir-378i, hsa-mir-379, hsa-mir-381, hsa-mir-382, hsa-mir-383, hsa-mir-384, hsa-mir-3940, hsa-mir-409, hsa-mir-410, hsa-mir-411, hsa-mir-421, hsa-mir-422a, hsa-mir-423, hsa-mir-424, hsa-mir-425, hsa-mir-4257, hsa-mir-429, hsa-mir-4306, hsa-mir-431, hsa-mir-432, hsa-mir-433, hsa-mir-448,
hsa-mir-449a, hsa-mir-449b, hsa-mir-449c, hsa-mir-450a-1, hsa-mir-450a-2, hsa-mir-450b, hsa-mir-451a, hsa-mir-451b, hsa-mir-452, hsa-mir-454, hsa-mir-455, hsa-mir-483, hsa-mir-484, hsa-mir-485, hsa-mir-487a, hsa-mir-487b, hsa-mir-488, hsa-mir-489, hsa-mir-490, hsa-mir-491, hsa-mir-492, hsa-mir-493, hsa-mir-494, hsa-mir-495, hsa-mir-497,
hsa-mir-498, hsa-mir-499a, hsa-mir-499b, hsa-mir-500a, hsa-mir-500b, hsa-mir-501, hsa-mir-502, hsa-mir-503, hsa-mir-504, hsa-mir-505, hsa-mir-506, hsa-mir-507, hsa-mir-508, hsa-mir-509-1, hsa-mir-509-2, hsa-mir-509-3, hsa-mir-510, hsa-mir-511, hsa-mir-512-1, hsa-mir-512-2, hsa-mir-513a-1, hsa-mir-513a-2, hsa-mir-513b, hsa-mir-513c, hsa-mir-514a-1,
hsa-mir-514a-2, hsa-mir-514a-3, hsa-mir-515-1, hsa-mir-515-2, hsa-mir-516a-1, hsa-mir-516a-2, hsa-mir-516b-1, hsa-mir-516b-2, hsa-mir-517a, hsa-mir-517c, hsa-mir-518a-1, hsa-mir-518a-2, hsa-mir-518b, hsa-mir-518c, hsa-mir-518e, hsa-mir-518f, hsa-mir-519a-1, hsa-mir-519a-2, hsa-mir-519b, hsa-mir-519c, hsa-mir-519d, hsa-mir-519e, hsa-mir-520a, hsa-mir-520b, hsa-mir-520c,
hsa-mir-520d, hsa-mir-520e, hsa-mir-520f, hsa-mir-520g, hsa-mir-520h, hsa-mir-521-1, hsa-mir-521-2, hsa-mir-522, hsa-mir-523, hsa-mir-524, hsa-mir-525, hsa-mir-526a-1, hsa-mir-526a-2, hsa-mir-526b, hsa-mir-527, hsa-mir-532, hsa-mir-539, hsa-mir-542, hsa-mir-544a, hsa-mir-544b, hsa-mir-545, hsa-mir-548a-1, hsa-mir-548a-2, hsa-mir-548a-3, hsa-mir-548b,
hsa-mir-548c, hsa-mir-548d-1, hsa-mir-548d-2, hsa-mir-550a-1, hsa-mir-550a-2, hsa-mir-550a-3, hsa-mir-550b-1, hsa-mir-550b-2, hsa-mir-551a, hsa-mir-552, hsa-mir-557, hsa-mir-561, hsa-mir-564, hsa-mir-567, hsa-mir-569, hsa-mir-570, hsa-mir-571, hsa-mir-572, hsa-mir-574, hsa-mir-575, hsa-mir-577, hsa-mir-582, hsa-mir-583, hsa-mir-584, hsa-mir-589,
hsa-mir-590, hsa-mir-591, hsa-mir-592, hsa-mir-593, hsa-mir-595, hsa-mir-596, hsa-mir-598, hsa-mir-599, hsa-mir-600, hsa-mir-601, hsa-mir-602, hsa-mir-603, hsa-mir-605, hsa-mir-608, hsa-mir-610, hsa-mir-611, hsa-mir-612, hsa-mir-614, hsa-mir-615, hsa-mir-616, hsa-mir-617, hsa-mir-619, hsa-mir-621, hsa-mir-622, hsa-mir-624,
hsa-mir-625, hsa-mir-627, hsa-mir-628, hsa-mir-629, hsa-mir-630, hsa-mir-632, hsa-mir-633, hsa-mir-635, hsa-mir-636, hsa-mir-637, hsa-mir-638, hsa-mir-640, hsa-mir-641, hsa-mir-642a, hsa-mir-642b, hsa-mir-646, hsa-mir-647, hsa-mir-648, hsa-mir-650, hsa-mir-652, hsa-mir-654, hsa-mir-655, hsa-mir-657, hsa-mir-658, hsa-mir-659,
hsa-mir-660, hsa-mir-661, hsa-mir-662, hsa-mir-663a, hsa-mir-663b, hsa-mir-668, hsa-mir-671, hsa-mir-675, hsa-mir-7-1, hsa-mir-7-2, hsa-mir-7-3, hsa-mir-708, hsa-mir-711, hsa-mir-718, hsa-mir-744, hsa-mir-758, hsa-mir-760, hsa-mir-765, hsa-mir-766, hsa-mir-767, hsa-mir-769, hsa-mir-873, hsa-mir-874, hsa-mir-885, hsa-mir-9-1,
hsa-mir-9-2, hsa-mir-9-3, hsa-mir-922, hsa-mir-92a-1, hsa-mir-92a-2, hsa-mir-92b, hsa-mir-93, hsa-mir-933, hsa-mir-935, hsa-mir-938, hsa-mir-941-1, hsa-mir-941-3, hsa-mir-941-4, hsa-mir-942, hsa-mir-944, hsa-mir-95, hsa-mir-96, hsa-mir-98, hsa-mir-99a, hsa-mir-99b

microRNA set: Aortic valve stenosis
